GO term: thiocyanate metabolic process
Species: Dictyostelium discoideum
Database: Gene Ontology annotations
Description: The chemical reactions and pathways involving thiocyanate, the anion of thiocyanic acid, a toxic cyanide derivative commonly formed as a by-product in the production of gas for fuel, coke, and substances for chemical industries.
Identifier: GO:0018969
Synonyms: thiocyanate metabolism; thiocyanic acid metabolic process; thiocyanic acid metabolism
Parent terms: is a sulfur compound metabolic process
Aspect: biological process
Evidence codes: IEA electronic annotation

Genes annotated directly (1):
- poxA (animal heme peroxidase family protein): involved in, IEA
